Spirulina sp.: curated Gene Ontology annotations
Source: UniProt-GOA
Evidence codes: ISS sequence or structural similarity

cytoplasm (cellular component, GO:0005737)
- P11804 (Glutathione reductase): located in, ISS

glutathione-disulfide reductase (NADPH) activity (molecular function, GO:0004362)
- P11804: enables, ISS
